determination of intestine left/right asymmetry
Mus musculus, Gene Ontology annotations

Determination of the asymmetric location of the intestine loops with respect to the left and right halves of the organism.

Identifier: GO:0071908
Parent terms: is a determination of digestive tract left/right asymmetry
Aspect: biological process
Evidence codes: IEA electronic annotation; ISO sequence orthology

Genes annotated directly (1):
- Nphp3 (nephronophthisis 3 (adolescent)): involved in, IEA; ISO
